Organism: Homo sapiens
Source: miEAA, GO Annotations indirect mature

microRNAs (84):
hsa-miR-4652-3p, hsa-miR-5582-3p, hsa-miR-4720-5p, hsa-miR-8066, hsa-miR-3680-3p, hsa-miR-326, hsa-miR-5585-5p, hsa-miR-593-3p, hsa-miR-377-3p, hsa-miR-3147, hsa-miR-8055, hsa-miR-7150, hsa-miR-7110-3p, hsa-miR-607, hsa-miR-8485, hsa-miR-5692a, hsa-miR-1207-5p, hsa-miR-6817-3p, hsa-miR-4753-3p, hsa-miR-1304-5p, hsa-miR-6888-3p, hsa-miR-1224-5p, hsa-miR-4763-3p, hsa-miR-3614-3p, hsa-miR-4743-3p,
hsa-miR-106a-3p, hsa-miR-192-3p, hsa-miR-4736, hsa-miR-450a-1-3p, hsa-miR-4799-3p, hsa-miR-3915, hsa-miR-7849-3p, hsa-miR-2115-3p, hsa-miR-4677-5p, hsa-miR-330-5p, hsa-miR-3128, hsa-miR-103a-2-5p, hsa-miR-5011-3p, hsa-miR-216a-3p, hsa-miR-4684-3p, hsa-miR-942-5p, hsa-miR-367-5p, hsa-miR-2116-5p, hsa-miR-5196-5p, hsa-miR-3191-5p, hsa-miR-3171, hsa-miR-4689, hsa-miR-4328, hsa-miR-155-5p, hsa-miR-6824-3p,
hsa-miR-5588-5p, hsa-miR-6076, hsa-miR-128-3p, hsa-miR-129-5p, hsa-miR-6818-3p, hsa-miR-4666b, hsa-miR-3681-3p, hsa-miR-211-5p, hsa-miR-548ao-5p, hsa-miR-3928-3p, hsa-miR-4776-3p, hsa-miR-6873-3p, hsa-miR-6846-3p, hsa-miR-3671, hsa-miR-1265, hsa-miR-7843-3p, hsa-miR-1267, hsa-miR-3182, hsa-miR-3120-5p, hsa-miR-4747-5p, hsa-miR-6797-3p, hsa-miR-6814-5p, hsa-miR-4425, hsa-miR-548ax, hsa-miR-130b-5p,
hsa-miR-6858-5p, hsa-miR-6895-3p, hsa-miR-1237-3p, hsa-miR-6844, hsa-miR-518c-5p, hsa-miR-6764-3p, hsa-miR-361-5p, hsa-miR-22-5p, hsa-miR-3613-3p

microRNA set: positive regulation of oocyte development (GO:0060282)
